BIOCARTA_FIBRINOLYSIS_PATHWAY
Rattus norvegicus, MSigDB C2, Enrichment Map gene sets

Note: members projected from human orthologs

Genes (12):
- Cpb2 (carboxypeptidase B2)
- F13a1 (coagulation factor XIII A1 chain)
- F2 (coagulation factor II, thrombin)
- F2r (coagulation factor II (thrombin) receptor)
- Fga (fibrinogen alpha chain)
- Fgb (fibrinogen beta chain)
- Fgg (fibrinogen gamma chain)
- Plat (plasminogen activator, tissue type)
- Plau (plasminogen activator, urokinase)
- Plg (plasminogen)
- Serpinb2 (serpin family B member 2)
- Serpine1 (serpin family E member 1)
